ECHDC2
Homo sapiens, miEAA, NPInter precursor

microRNAs (3):
hsa-mir-150, hsa-mir-24-1, hsa-mir-6807
